GO term: glutathione metabolic process
Species: Gallus gallus
Database: Gene Ontology annotations
Description: The chemical reactions and pathways involving glutathione, the tripeptide glutamylcysteinylglycine, which acts as a coenzyme for some enzymes and as an antioxidant in the protection of sulfhydryl groups in enzymes and other proteins; it has a specific role in the reduction of hydrogen peroxide (H2O2) and oxidized ascorbate, and it participates in the gamma-glutamyl cycle.
Identifier: GO:0006749
Synonyms: glutathione metabolism
Parent terms: is a modified amino acid metabolic process; is a sulfur compound metabolic process
Child terms with annotated genes: glutathione biosynthetic process (7); glutathione catabolic process (7)
Aspect: biological process
Evidence codes: IBA biological aspect of ancestor; IEA electronic annotation; ISS sequence or structural similarity

Genes annotated directly (7):
- CTNS (cystinosin, lysosomal cystine transporter): involved in, IEA
- GSR (glutathione-disulfide reductase): involved in, IEA; IBA
- GSTA2 (glutathione S-transferase alpha 2): involved in, ISS; IBA
- GSTA3 (glutathione S-transferase alpha 3): involved in, ISS; IBA
- GSTK1 (glutathione S-transferase kappa 1): involved in, IEA; IBA
- LOC396380 (glutathione transferase): involved in, IBA; ISS
- MMACHC (methylmalonic aciduria (cobalamin deficiency) cblC type, with homocystinuria): involved in, IEA; ISS

Genes annotated directly: involved in, IBA (7):
GSTA4 GSTT1 HAGH HPGDS LOC100859645 LOC395611 TXNRD3

Genes annotated directly: involved in, IBA; IEA (4):
GPX1 GSTM2 GSTO2 LOC107050492

Further genes annotated to more specific terms (13):
SLC1A1, CNDP2, GCLC, GSS, GGT5, CHAC2, GGT2, MGST2, CHAC1, SLC1A2, GGT7, DPEP1, GCLM
